# retinal vasculopathy with cerebral leukodystrophy

Organism: Homo sapiens
Source: Alliance of Genome Resources disease annotations
Evidence codes: IAGP association of genotype and phenotype

A vascular disease characterized by adult onset of microvascular endotheliopathy resulting in central nervous system degeneration with progressive loss of vision, stroke, motor impairment, and cognitive decline that has material basis in heterozygous mutation in TREX1 on chromosome 3p21.31.

Associated genes (1):
- TREX1 (three prime repair exonuclease 1): implicated, IAGP

Identifier: DOID:0111567
Synonyms: CRV; hereditary cerebroretinal vasculopathy; retinal vasculopathy and cerebral leukoencephalopathy; retinal vasculopathy with cerebral leukoencephalopathy and systemic manifestations; RVCL; RVCL-S
Parent terms: is a autosomal dominant disease; is a vascular disease; is a retinal disease; is a Hereditary Central Nervous System Demyelinating Diseases
